bone mineralization involved in bone maturation
Gallus gallus, Gene Ontology annotations

The deposition of hydroxyapatite, involved in the progression of the skeleton from its formation to its mature state.

Identifier: GO:0035630
Parent terms: is a bone mineralization; part of ossification involved in bone maturation
Aspect: biological process
Evidence codes: IBA biological aspect of ancestor; IEA electronic annotation

Genes annotated directly (2):
- IGF1 (insulin like growth factor 1): involved in, IEA
- PHOSPHO1 (phosphoethanolamine/phosphocholine phosphatase): involved in, IBA
